# ZNF100 (zinc finger protein 100)

Organism: Homo sapiens
Source: ChEA3 tissue library, brain
Content: genes co-expressed with the factor in samples of this tissue

Co-expressed genes (300):
RPLP0P2, RPL36P1, OR5AP1P, RP1-53C18.3, DEFB128, RP1-139G21.4, TRAJ56, RP11-710N8.3, RP1-197O17.3, RP11-268G12.2, RP13-34L8.8, RP11-432M8.20, IGHVII-43-1D, RNF138P2, GS1-466O4.2, CHEK2P3, RP11-73B2.3, CTD-2351A8.1, IGHVIII-5-2, SLC2AXP1, RP11-118E9.1, RP1-43O17.2, IGKV2D-19, IGLVI-20, IGLV3-7,
TSPY25P, OR1M4P, RP11-313I2.6, RP13-324D24.1, RPS28P8, MTCYBP9, RP11-133L14.2, IGLVVI-22-1, AC009969.1, IGLVVI-25-1, RFPL4AP5, KRTAP9-7, PNPLA4P1, IGLJ5, CTD-2526L21.2, MTND1P7, RP11-373D7.1, RP11-566H16.1, RP11-485B17.12, GS1-466O4.5, RP11-609L23.3, CTD-2267G17.2, TOMM22P1, IGLV3-26, CT47A10,
CT47A2, CT47A3, CT47A4, CT47A5, CT47A8, CT47A9, RP5-1125M8.3, OR4R2P, RPL37P21, AB019438.66, RP11-338I24.1, CTD-2054H24.1, AC010086.5, CDY2B, OR4A17P, RP11-429G17.2, DEFB108A, RP5-1004I9.2, RPS28P1, MTND4P18, RP11-373F14.2, TRAPPC2P9, RP11-468N14.4, RP1-81D8.6, RCC2P2,
RP11-344N17.13, RP11-373F14.1, RP11-541G7.4, AC005626.3, AC010141.6, KRTAP9-10P, ELOCP24, RP11-769N21.2, USP9YP11, PGBD4P6, AC078974.2, SPRR2C, RP11-370P15.1, RP11-163I18.2, CRIPTOP1, OR7G15P, AL591704.9, B4GALNT2P1, IGLC4, IGLJ4, GU182357.5, RP1-300I2.3, RP11-147B8.3, RP5-862K6.4, RP11-677O4.5,
RP11-536C10.2, AC006366.3, HSFY7P, HSFY8P, LL22NC03-102D1.16, ZNF736P2Y, FABP5P13, RP11-19P22.3, ZYXP1, REXO1L4P, USP9YP32, USP9YP7, RP11-726G23.6, IGHV1-14, RP11-417P24.1, AC006133.7, RP1-197J16.2, IGKV2D-36, IGHVII-15-1, IGHVII-65-1, RP11-632K21.6, RP11-134N8.2, RP4-813F11.3, RP11-598F17.2, IGHVIII-25-1,
RP11-192B18.1, RP5-1021I20.7, AC009121.1, UBE2V1P12, IGKV3-31, AC003958.6, RP11-27G13.5, CH17-60O17.6, RP11-960H2.1, IGKV1D-32, IGHVII-53-1, RP11-313I2.8, RP4-655L22.5, RP11-42I10.3, RP11-485B17.5, RP11-552E4.4, CTD-3216D2.4, IGHVIII-76-1, RP11-443C10.3, RP11-428G5.4, IGKV3-25, IGKV3D-34, IGKV2-4, RP6-166C19.17, RP6-166C19.20,
RPL23AP54, RP11-56L13.6, RAB9AP1, RAB9AP3, RP11-564H18.1, GEMIN2P1, RP11-483E23.5, RP11-736K12.1, RP11-651H2.1, OR51A2, CDY8P, CTD-2358C21.2, RP11-575N15.1, RP11-586K12.5, RP11-700E23.3, REXO1L5P, RP11-1O2.2, MRPS17P5, RP11-434J24.3, RP11-1437A8.2, RP1-249C1.1, IGHVIII-67-3, RP6-166C19.22, IGHV1-17, MTND6P1,
MTCYBP8, AL049872.1, MTND3P20, RP3-433G13.1, RP11-378N18.1, AC018902.1, RP11-395E19.5, RP11-284H12.1, GU182360.3, KRT18P53, ELOCP10, ELOCP34, ELOCP12, ELOCP6, IGKV2-36, TSPY16P, IGHV3-54, RP11-586K12.7, IGLV3-30, IGHJ1P, TSPY21P, IGHD2OR15-2A, IGHD2OR15-2B, RP11-323K10.1, REXO1L9P,
AC005042.1, AC006499.9, AC008622.1, AC010518.2, AC011380.1, AC012363.1, AC016734.1, AC022210.1, AC026449.1, AC055866.1, AC063956.1, AC063956.2, AC069499.1, AC073130.2, AC098784.1, AC104581.1, AC105009.1, AL135842.1, AL138751.1, AL158839.1, AL162426.1, AL356135.1, AP001888.1, CH17-184J24.5, CR759815.1,
CR847794.1, CT476828.15, CT476828.7, CT476828.8, GU182339.12, GU182339.6, GU182343.5, GU182347.12, GU182352.6, GU182354.3, GU182354.5, GU182358.3, IGHD1-1, IGHD1-14, IGHD1-20, IGHD1-26, IGHD1-7, IGHD1OR15-1A, IGHD1OR15-1B, IGHD2-15, IGHD2-2, IGHD2-21, IGHD2-8, IGHD3-16, IGHD3-22,
IGHD3-3, IGHD3-9, IGHD4-11, IGHD4-17, IGHD4-23, IGHD4-4, IGHD4OR15-4A, IGHD4OR15-4B, IGHD5-12, IGHD5-18, IGHD5-24, IGHD5-5, IGHD5OR15-5A, IGHD5OR15-5B, IGHD6-13, IGHD6-19, IGHD6-25, IGHD6-6, IGHD7-27, IGHVIII-22-2, MICG, NMTRS-TGA3-1, RP1-66C13.2, RP11-145M9.2, RP11-157B13.10,
RP11-324E6.8, RP11-467N20.8, RP4-655C5.7, RP6-166C19.18, RP6-166C19.23, TEX28P1, TEX28P2, TRBD1, TRDD1, TRDD2, TRDD3, USP9YP24, VN1R105P, WI2-1043J20.1, XXBAC-BCX105G6.11, ZNF736P12Y, GU182353.5, GU182355.5, IGKV2-14, RP11-790L1.3, IGKV1OR2-11, IGKV1OR2-9, MTND1P1, CTD-3073N11.7, RP11-485B17.3
